Organism: Homo sapiens
Source: miEAA, miRTarBase mature

microRNAs (31):
- hsa-miR-329-3p
- hsa-miR-23a-5p
- hsa-miR-93-5p
- hsa-miR-20b-5p
- hsa-miR-429
- hsa-miR-6729-3p
- hsa-miR-32-3p
- hsa-miR-1470
- hsa-miR-20a-5p
- hsa-miR-106b-5p
- hsa-miR-30b-5p
- hsa-miR-642b-5p
- hsa-miR-6767-3p
- hsa-miR-8064
- hsa-miR-519d-3p
- hsa-miR-17-5p
- hsa-miR-200a-3p
- hsa-miR-449b-3p
- hsa-miR-642a-5p
- hsa-miR-4667-3p
- hsa-miR-4662a-5p
- hsa-miR-4777-3p
- hsa-miR-23b-5p
- hsa-miR-200c-3p
- hsa-miR-92a-3p
- hsa-miR-362-3p
- hsa-miR-200b-3p
- hsa-miR-3655
- hsa-miR-141-3p
- hsa-miR-8485
- hsa-miR-744-5p

microRNA set: WDR37
